ZNF33B (zinc finger protein 33B)
Homo sapiens, ChEA3 tissue library, ovary

Content: genes co-expressed with the factor in samples of this tissue

Co-expressed genes (300):
ZNF33A, ATM, MAN1A2, DDX6, EPC1, RBM12B, ZNF808, BEND7, CLK4, OXR1, ZNF84, EXOC1, KANSL1L, ZNF680, ATF7IP, RBM39, PHIP, PPP1R9A, ZYG11B, AFTPH, ZNF644, ZMYM4, SUDS3, ZNF518A, CARS1P2,
PCMTD2, ZKSCAN8, PARP8, USP9X, ZNF572, ARHGAP12, ZNF678, ZBTB44, ZNF518B, FGD4, MORC3, GTF2IRD2B, FAM135A, ZNF292, ZNF480, C5orf24, ATP5F1AP7, PRKCQ, VPS13C, THUMPD1, ZNF117, ZNF836, PCMTD1, VCPIP1, PTAR1,
E2F5, ZNF322, ARHGAP5, AFG1L, MXI1, ZNF800, RICTOR, DNAJC10, ZNF823, ZBTB1, ZNF197, CREBRF, NPAT, SPG11, RALGAPA1, WDR48, SETX, GTF2I, ZBTB41, BMPR1A, ZNF561, ZNF559-ZNF177, PPM1A, BIRC6, RAB3GAP2,
RP5-1047A19.6, ZMYM2, ZNF736, ZNF37BP, ZNF845, RIMBP3C, OTUD4P1, HIPK3, SOCS2P2, SP3, PNRC1, EXOC4, RP11-885L14.1, MAP3K1, ELF2, ZDHHC17, SMAD2, SNX13, SUGT1, CUL5, ZNF91, RP11-216N14.7, RP11-296O14.2, PHF20L1, ZFP62,
ZNF737, RO60, CTD-2245F17.3, FBXL4, C1GALT1P1, ZNF493, DOP1A, AKAP9, DCAF16, USP53, SLC35A3, RUFY2, SYNJ2BP, MON2, ZZZ3, DENND4C, DCUN1D1, GTF2IP9, POC1B, ZNF564, THNSL1, RP11-478C6.5, ZNF254, TIA1, ATP6V1C1,
REV1, DPY19L4, MKLN1, ZNF721, ZNF700, WAPL, DNAJB14, RP11-177N22.2, HECTD1, CALCRL, FNDC3A, PLA2R1, SYNE2, POLR1HASP, PHKA1P1, POLR2M, AC009541.1, PATJ, PDS5A, PPIP5K2, RLIM, FAM8A1, RNPC3, RP11-1149M3.2, SPAST,
HCG4P7, TMEM106B, AQR, PPP4R3B, UBXN10, PRSS55, OR7E46P, ZNF252P, DDX17, CRNKL1, NR1D2, EIF4B, SCAF8, CTD-2012B7.1, FHIP2A, ZNF121, PTPN4, BRWD1, RFC5P1, PTK2, RNASE11, ZFX, CLOCK, STAG2, ZNF451,
RP1-106C24.1, THADA, NRIP1, ZKSCAN1, PJA2, VPS13B, UBR1, RP11-478B11.2, SSR1, TRIM64EP, UBE3A, ZNF623, BLTP1, CARF, SHPRH, CUBNP2, MTND5P31, ALG10B, BICRAL, RP11-76H14.2, SLC30A9, PARD3, ANKRD26P4, RP11-359P18.6, RPL23AP62,
RP11-402P6.5, PRNT, SLC16A1P1, SENP7, SSX1, RIF1, PDLIM1P1, MTND4P27, GOLM2, AGGF1P10, KIAA0232, DENND11, ZFP1, CTC-209L16.1, MED23, SPRED1, UTRN, MAGEB4, RP11-857B24.3, SF3B1, DNAJA1P5, SCAI, DBT, MTND6P22, MTND5P14,
USP34, MINDY2, SIGLEC27P, FBXO38, RBM27, AHNAK, ATOSA, RNF217, ZFYVE9P1, ABI2, STEAP2, ZSCAN26, TRPM7, PMS1, RP11-301M17.2, DMXL1, RAB11FIP2, GPBP1L1, RB1CC1, RP11-638I8.1, CD2AP, MYO5C, NTMT2, UBR2, MIA3,
PIK3CA, CCP110, ATP5PDP2, TCP11L2, MSH3, ORC2, MTCO1P43, PPP4R2, MYO9A, RNF19A, PSMC1P4, ARID4B, ZHX1, FEM1B, ZMYM6, DPH6, PTCD3, FNIP1, ROCK2, LIFR, TRAPPC8, KB-226F1.5, S100PBP, TXNIP, ZMYND11,
TSLIG2, ICE1, WDFY3, IGHV1-17, SHOC2, TRAPPC11, MATR3, EPM2AIP1, DENND1B, TMEM260, ZNF107, DCAF10, ART1, GRAMD4P1, ZBTB10, ZNF138, WDR35, CGGBP1, ZNF43, POU5F1P5, RP11-374I15.1, RHD, ZNF770, LRBA, HAPSTR1
